# HP_GENERALIZED_JOINT_HYPERMOBILITY

Organism: Homo sapiens
Source: MSigDB 2026.2.Hs, Human Phenotype Ontology

Generalized joint hypermobility. Joint hypermobility (ability of a joint to move beyond its normal range of motion) affecting many or all joints of the body. In individuals with Joint hypermobility at multiple sites (usually five or more), the term generalized joint hypermobility is preferred. [https://orcid.org/0000-0002-0736-9199, PMID:28145606]

Members (56):
- ADAMTS2 (ADAM metallopeptidase with thrombospondin type 1 motif 2)
- ADAMTSL2 (ADAMTS like 2)
- AEBP1 (AE binding protein 1)
- AP4B1 (adaptor related protein complex 4 subunit beta 1)
- AP4E1 (adaptor related protein complex 4 subunit epsilon 1)
- AP4M1 (adaptor related protein complex 4 subunit mu 1)
- AP4S1 (adaptor related protein complex 4 subunit sigma 1)
- ATP6V0A2 (ATPase H+ transporting V0 subunit a2)
- ATP6V1A (ATPase H+ transporting V1 subunit A)
- ATP6V1E1 (ATPase H+ transporting V1 subunit E1)
- C1R (complement C1r)
- CHD7 (chromodomain helicase DNA binding protein 7)
- CHST14 (carbohydrate sulfotransferase 14)
- COL1A1 (collagen type I alpha 1 chain)
- COL1A2 (collagen type I alpha 2 chain)
- COL2A1 (collagen type II alpha 1 chain)
- COL5A1 (collagen type V alpha 1 chain)
- COL5A2 (collagen type V alpha 2 chain)
- COMP (cartilage oligomeric matrix protein)
- DSE (dermatan sulfate epimerase)
- DUSP6 (dual specificity phosphatase 6)
- EMX2 (empty spiracles homeobox 2)
- FGF17 (fibroblast growth factor 17)
- FGF8 (fibroblast growth factor 8)
- FGFR1 (fibroblast growth factor receptor 1)
- FGFR3 (fibroblast growth factor receptor 3)
- GNRH1 (gonadotropin releasing hormone 1)
- GNRHR (gonadotropin releasing hormone receptor)
- HS6ST1 (heparan sulfate 6-O-sulfotransferase 1)
- IFT140 (intraflagellar transport 140)
- IPO8 (importin 8)
- KDM6B (lysine demethylase 6B)
- KIF22 (kinesin family member 22)
- KISS1 (KiSS-1 metastasis suppressor)
- KISS1R (KISS1 receptor)
- LONP1 (lon peptidase 1, mitochondrial)
- MARK2 (microtubule affinity regulating kinase 2)
- MCTP2 (multiple C2 and transmembrane domain containing 2)
- MED12 (mediator complex subunit 12)
- MSTO1 (misato mitochondrial distribution and morphology regulator 1)
- NHLH2 (nescient helix-loop-helix 2)
- NSMF (NMDA receptor synaptonuclear signaling and neuronal migration factor)
- PHIP (PHIP subunit of CUL4-Ring ligase complex)
- PLOD1 (procollagen-lysine,2-oxoglutarate 5-dioxygenase 1)
- PROK2 (prokineticin 2)
- PROKR2 (prokineticin receptor 2)
- PUF60 (poly(U) binding splicing factor 60)
- SATB2 (SATB homeobox 2)
- SERPINH1 (serpin family H member 1)
- SPRY4 (sprouty RTK signaling antagonist 4)
- TAC3 (tachykinin precursor 3)
- TACR3 (tachykinin receptor 3)
- TDO2 (tryptophan 2,3-dioxygenase)
- TNXB (tenascin XB)
- TONSL (tonsoku like, DNA repair protein)
- WDR11 (WD repeat domain 11)

Exact source: HP:0002761
